Pgr (progesterone receptor) (part 4 of 4)
Mus musculus, TFLink, small- and large-scale evidence

Targets, continued:
Zmynd10, Zmynd12, Zmynd19, Zmynd8, Znfx1, Zng1, Znhit1, Znhit2, Znhit3, Znhit6, Znrd2, Znrf1, Znrf2, Znrf3, Zpbp, Zpbp2, Zpr1, Zranb1, Zranb2, Zranb3, Zscan12, Zscan2, Zscan20, Zscan21, Zscan22,
Zscan25, Zscan26, Zswim1, Zswim3, Zswim4, Zswim6, Zswim7, Zswim8, Zswim9, Zup1, Zw10, Zwilch, Zxdc, Zyx, Zzef1, Zzz3
